Disease: exfoliation syndrome
Species: Xenopus laevis
Database: Alliance of Genome Resources disease annotations
Description: A phacogenic glaucoma that is characterized by open-angle glaucoma related to deposition of extracellular fibrillar material in anterior segment structures, which blocks aqueous fluid outflow, raises intraocular pressure, and leads to eventual optic nerve atrophy and visual field loss. Exfoliation syndrome has symptom progressive decreased vision, especially peripheral vision. Exfoliation syndrome is caused by age-related deposition of fibrillar material in anterior segment structures.
Identifier: DOID:13641
Synonyms: exfoliation glaucoma; exfoliation syndromes; Exfoliative Syndrome; exfoliative syndromes; Glaucoma Capsulare; LOXL1-RELATED CONDITION
Parent terms: is a phacogenic glaucoma; is a syndrome; is a iris disease
Evidence codes: IEA electronic annotation

Associated genes (24):
- acvr1.L (activin A receptor type 1 L homeolog): implicated via orthology, IEA based on ACVR1 (Hsa)
- acvr1.S (activin A receptor type 1 S homeolog): implicated via orthology, IEA based on ACVR1 (Hsa)
- apoe.L (apolipoprotein E L homeolog): implicated via orthology, IEA based on APOE (Hsa)
- apoe.S (apolipoprotein E S homeolog): implicated via orthology, IEA based on APOE (Hsa)
- cav1.L (caveolin 1 L homeolog): implicated via orthology, IEA based on CAV1 (Hsa)
- cav1.S (caveolin 1 S homeolog): implicated via orthology, IEA based on CAV1 (Hsa)
- clu.L (clusterin L homeolog): implicated via orthology, IEA based on CLU (Hsa)
- edn1.L (endothelin 1 L homeolog): marker via orthology, IEA based on EDN1 (Hsa)
- edn1.S (endothelin 1 S homeolog): marker via orthology, IEA based on EDN1 (Hsa)
- gstm1.S (glutathione S-transferase mu 1 S homeolog): implicated via orthology, IEA based on GSTM1 (Hsa)
- gstt1.L (glutathione S-transferase theta 1 L homeolog): implicated via orthology, IEA based on GSTT1 (Hsa) | marker via orthology, IEA based on GSTT1 (Hsa)
- loxl1.L (lysyl oxidase like 1 L homeolog): implicated via orthology, IEA based on LOXL1 (Hsa)
- loxl1.S (lysyl oxidase like 1 S homeolog): implicated via orthology, IEA based on LOXL1 (Hsa)
- mmp1.L (matrix metallopeptidase 1 L homeolog): implicated via orthology, IEA based on MMP1 (Hsa)
- mmp1.S (matrix metallopeptidase 1 S homeolog): implicated via orthology, IEA based on MMP1 (Hsa)
- mmp9.2.L (matrix metallopeptidase 9 gene 2 L homeolog): implicated via orthology, IEA based on MMP9 (Hsa)
- mmp9.2.S (matrix metallopeptidase 9 gene 2 S homeolog): implicated via orthology, IEA based on MMP9 (Hsa)
- mmp9.S (matrix metallopeptidase 9 gene 1 S homeolog): implicated via orthology, IEA based on MMP9 (Hsa)
- optn.L (optineurin L homeolog): implicated via orthology, IEA based on OPTN (Hsa)
- optn.S (optineurin S homeolog): implicated via orthology, IEA based on OPTN (Hsa)
- sod2.L (superoxide dismutase 2 L homeolog): marker via orthology, IEA based on SOD2 (Hsa)
- sod2.S (superoxide dismutase 2 S homeolog): marker via orthology, IEA based on SOD2 (Hsa)
- stra6.L (signaling receptor and transporter of retinol STRA6 L homeolog): marker via orthology, IEA based on STRA6 (Hsa)
- stra6.S (signaling receptor and transporter of retinol STRA6 S homeolog): marker via orthology, IEA based on STRA6 (Hsa)
